Organism: Rattus norvegicus
Source: SMPDB, Enrichment Map gene sets
Note: members projected from human orthologs

Genes (25):
Akr1c3, Alox12, Alox12b, Alox15, Alox15b, Alox5, Cbr1, Cyp2b2, Cyp2e1, Cyp2j4, Cyp2u1, Cyp4f17, Cyp4f18, Cyp4f4, Ephx2, Gpx1, Lta4h, Ltc4s, Prxl2b, Ptgds, Ptges, Ptgis, Ptgs1, Ptgs2, Tbxas1

Pathway: Salicylic Acid Action Pathway
Identifier: SMP0000709
